# MED14

Organism: Homo sapiens
Source: Harmonizome dataset Pathway Commons Protein-Protein Interactions
Set type: interacting protein
Association: protein-protein associations from low-throughput or high-throughput protein-protein interaction data
Measurement: association by data aggregation

mediator complex subunit 14. The activation of gene transcription is a multistep process that is triggered by factors that recognize transcriptional enhancer sites in DNA. These factors work with co-activators to direct transcriptional initiation by the RNA polymerase II apparatus. The protein encoded by this gene is a subunit of the CRSP (cofactor required for SP1 activation) complex, which, along with TFIID, is required for efficient activation by SP1. This protein is also a component of other multisubunit complexes e.g. thyroid hormone receptor-(TR-) associated proteins which interact with TR and facilitate TR function on DNA templates in conjunction with initiation factors and cofactors. This protein contains a bipartite nuclear localization signal. This gene is known to escape chromosome X-inactivation. [provided by RefSeq, Jul 2008] (NCBI Entrez Gene Database, 9282)

Genes (738):
AARS1, ABAT, ABCF1, ABL1, ACAA1, ACAD11, ACAD8, ACAD9, ACIN1, ACLY, ACO2, ACSL1, ACSL3, ACSL4, ACTB, ACTC1, ACTN1, ACTN2, ACTN3, ACTN4, ACTR3, AFF1, AFF4, AFG3L2, AGPS,
AHCTF1, AHNAK, AIFM1, AKAP8L, AKAP9, ALDH3A2, ALDOA, ALDOC, ANAPC1, ANAPC2, ANAPC5, ANKFY1, ANP32A, ANP32B, ANXA2, AP2A1, AP3D1, APEX1, APMAP, APOD, AR, ARF1, ARFGEF1, ARFGEF2, ARHGAP1,
ARL8B, ARPC2, ARPC4, ASB2, ASNS, ATAD3A, ATAD3B, ATG2A, ATIC, ATP1A1, ATP1B3, ATP2A2, ATP2B4, ATP5F1A, ATP5F1B, ATP5F1C, ATP5PB, ATP5PO, ATR, AUP1, AZGP1, B3GNT1, BAG2, BCAP31, BICD1,
BRD4, BRD8, BZW1, CAD, CAND1, CANX, CAPRIN1, CBX4, CCAR1, CCDC106, CCNC, CCNT1, CCNT2, CCT3, CCT4, CCT7, CDC16, CDC23, CDC5L, CDC73, CDK11B, CDK19, CDK2, CDK5, CDK8,
CDK9, CERS1, CFL1, CGN, CHD9, CHM, CIP2A, CLASP2, CLCC1, CLCF1, CLIC1, CLPB, CLPTM1, CLPX, CLTC, CLTCL1, CLU, CMSS1, CNDP2, CNN1, COMT, COPA, COPB1, COPB2, COPG1,
COPG2, CPSF6, CPT1A, CS, CSE1L, CSTF1, CTDP1, CTNNB1, CTSD, CTTN, CUL3, CWC15, CWC27, CYB5R3, CYP51A1, DAGLB, DCD, DCPH1, DCTN1, DDB1, DDOST, DDX20, DDX21, DDX31, DDX39A,
DDX39B, DDX3X, DDX41, DDX50, DDX52, DHCR7, DHRS7, DHRS7B, DHX29, DHX9, DICER1, DIMT1, DLGAP4, DNAJA1, DNAJA2, DNAJB12, DNALI1, DNM1L, DNM2, DNTTIP1, DPM1, DSP, DTD1, DYNC1H1, DYNC1I2,
DYNC1LI1, DYNC1LI2, EAF1, EAF2, ECPAS, EDC4, EEF1A1, EEF1A2, EEF1G, EEF2, EIF4A1, EIF4G3, ELL, ELL2, ELL3, EMD, ENO1, EP300, EPAS1, EPB41L5, EPHX1, ERC1, ESR1, ESR2, ESYT1,
ESYT2, ETFA, EXOC4, EZR, FAF2, FAM120A, FANCD2, FAR1, FASN, FBL, FBXW7, FDFT1, FERMT2, FIP1L1, FIS1, FKBP1A, FLG, FLNA, FLNB, FLNC, FMR1, FTSJ3, FYN, G6PD, GANAB,
GAPDH, GARS1, GATA1, GCN1, GDPD1, GFAP, GIGYF1, GLUD1, GNB3, GNL2, GNL3, GNPAT, GOLGA2, GOLGA3, GOLGA4, GOT1, GPAT4, GPI, GPN3, GRB2, GSN, GSPT1, GTF3C1, GTF3C4, GTF3C5,
GTPBP4, H1-2, HACD3, HADHA, HADHB, HAUS7, HAX1, HCFC1, HCFC2, HDAC6, HDHD5, HEATR1, HEATR4, HEBP2, HECTD1, HECW2, HERC2, HIF1A, HLA-C, HM13, HNF4A, HNRNPA2B1, HNRNPF, HNRNPK, HNRNPM,
HP1BP3, HR, HSD17B12, HSP90AA1, HSP90AB1, HSP90B1, HSPA1B, HSPA1L, HSPA5, HSPA6, HSPA8, HSPA9, HSPB1, HSPD1, HSPE1, HSPH1, HTATSF1, HUWE1, HYOU1, IDH1, IDH2, INPP4B, IPO4, IPO7, IPO8,
IQGAP1, JUP, KANSL3, KAT2A, KATNAL2, KHDRBS1, KLHDC2, KPNA2, KPNA4, KPNB1, KRI1, KRT10, KRT18, KRT19, KRT77, KRT8, KYNU, LAD1, LARP1, LAS1L, LDHA, LETM1, LMAN2, LMBR1, LMNA,
LONP1, LPCAT1, LRPPRC, LRRC1, LRRC59, LUC7L3, LYAR, MARK2, MCM5, MDH2, MDN1, MED1, MED10, MED11, MED12, MED13, MED13L, MED15, MED16, MED17, MED18, MED19, MED20, MED21, MED22,
MED23, MED24, MED25, MED26, MED27, MED28, MED29, MED30, MED31, MED4, MED6, MED7, MED8, MED9, MIDEAS, MOGS, MON2, MRPL44, MRPL45, MRPS15, MRPS2, MRPS21, MRPS22, MRPS27, MRPS31,
MRPS5, MRPS9, MSH6, MTA2, MTDH, MTHFD1, MTX1, MYBBP1A, MYC, MYH10, MYH9, MYL6, MYLK2, MYO1C, MYO3B, NACA, NAT10, NBPF8, NCBP1, NCK1, NCLN, NCOA3, NDUFS2, NDUFS3, NECAB2,
NHERF1, NIF3L1, NIPSNAP1, NLRX1, NME1, NME2, NOC4L, NOL8, NOLC1, NOMO1, NONO, NOP56, NOP58, NPEPPS, NPM1, NR3C1, NRIP1, NSDHL, NUMA1, NUP205, NUP210, NUP93, OPA1, OSBPL8, OTUB1,
OXSR1, P3H1, P4HB, PABPC1, PABPC1L, PABPC3, PABPC5, PARP1, PBRM1, PCBP1, PCK2, PDIA3, PDIA4, PELP1, PES1, PFKL, PFKP, PFN1, PGAM5, PGK1, PGM2, PGRMC1, PGRMC2, PHGDH, PIK3R4,
PIKFYVE, PIP, PKLR, PKM, PKP3, PLCB3, PNN, POLR2A, POLR2B, POLR2C, POLR2D, POLR2E, POLR2F, POLR2G, POLR2H, POLR2I, POLR2J, POLR2K, POLR2L, PPARG, PPARGC1A, PPIG, PPP2R2D, PPP6C, PPP6R1,
PPT1, PRDX1, PRDX2, PRDX3, PRDX4, PRDX6, PREPL, PRKAR2A, PRKDC, PRKRA, PROSER2, PRP4K, PRPF19, PRPF31, PRPF8, PRPH, PRRC2C, PRXL2A, PSMA5, PSMA7, PSMB2, PSMC1, PSMC6, PSMD1, PSMD2,
PSMD6, PTBP1, PTCD3, PTGES2, PTOV1, PTPN1, PUS1, PYCR2, PYGB, QKI, RAB10, RAB11A, RAB14, RAB1A, RAB2A, RAB4A, RAB5B, RAB5C, RAB6A, RAB7A, RAB8A, RACK1, RAD23B, RAI14, RALY,
RAN, RANGAP1, RAP2C, RBM10, RBM14, RBM25, RBM39, RBM43, RBM47, RBMXL2, RDH11, RDH13, RECQL5, RFC3, RMDN3, RNPS1, RPAP2, RPF2, RPL13AP3, RPL14, RPL17, RPL18, RPL18A, RPL23, RPL23A,
RPL29, RPL3, RPL31, RPL32, RPL36, RPL36AL, RPL3L, RPL7, RPL7A, RPLP0, RPN1, RPS10, RPS11, RPS13, RPS14, RPS16, RPS18, RPS19, RPS2, RPS24, RPS25, RPS26, RPS27L, RPS3, RPS4X,
RPS4Y1, RPS6, RPS7, RPS9, RRBP1, RRP12, RSL1D1, RTCB, RTN4, RUVBL1, SACM1L, SARS1, SCAMP3, SCCPDH, SCFD1, SCN1A, SCO2, SEC22B, SEC23A, SEC61A1, SERBP1, SF3A1, SF3B1, SF3B3, SHMT2,
SIN3A, SIPA1L2, SLC25A3, SLC25A5, SLC3A2, SLC7A5, SLC7A6, SMARCA5, SMARCC2, SMC1A, SMC3, SMC4, SMN2, SMTN, SND1, SNRPD1, SPAG5, SPRR1B, SPTAN1, SPTLC1, SPTLC2, SREBF1, SRP68, SRP72, SRPRB,
SRSF2, SRSF3, SRSF5, SSBP1, SSR1, STAT2, STN1, STT3A, STT3B, SUCLA2, SYNCRIP, SYNE1, SYNGAP1, TADA2A, TAF1, TAF10, TAF11, TAF13, TAF15, TAF2, TAF3, TAF4, TAF4B, TAF5, TAF6,
TAF7, TAF8, TAF9, TAGLN2, TARDBP, TBC1D15, TBCD, TBP, TCOF1, TEX10, TFRC, THOC6, TIMM44, TIMM50, TKT, TM9SF4, TMED10, TMED9, TMEM161A, TMLHE, TMPO, TMX1, TNPO1, TNPO2, TOGARAM1,
TOMM70, TOR1AIP1, TPI1, TPM1, TRAFD1, TRAP1, TRIM24, TRIM25, TRIM28, TRIP13, TRMT112, TRRAP, TTI1, TTN, TUBA1A, TUBA1B, TUBA1C, TUBA3C, TUBB, TUBB1, TUBB2A, TUBB3, TUBB4B, TUFM, TXN,
U2SURP, UACA, UBB, UBC, UBE2L3, UBE3C, UBR5, UBTF, UGDH, UNC45A, VAC14, VAT1, VCL, VCP, VDR, VIM, VPS45, WDR1, WDR18, WDR62, WRNIP1, XPO1, XPO5, XRCC5, XRCC6,
YBX1, YBX3, YME1L1, YWHAB, YWHAE, YWHAG, YWHAQ, YWHAZ, ZBTB9, ZC3H13, ZCCHC10, ZNF281, ZNFX1

Link: http://www.ncbi.nlm.nih.gov/gene/9282
